NF2
Homo sapiens, miEAA, NPInter mature

microRNAs (3):
- hsa-miR-1229-3p
- hsa-miR-558
- hsa-miR-940
